Gene list: Aryl hydrocarbon receptor signalling
Species: Homo sapiens
Database: Harmonizome dataset Reactome Pathways 2024
Link: https://reactome.org/PathwayBrowser/#/R-HSA-8937144
Set type: pathway
Association: protein-pathway associations from curated pathways
Measurement: association by literature curation

Genes (7):
HSP90AB1, AIP, AHRR, ARNT2, PTGES3, AHR, ARNT
